Compounds and their targets, Probes & Drugs
Organism: Homo sapiens

NIK-IN-2: MAP3K14 (inhibitor; biochemical pActivity 7.7; cellular pActivity 7.4); PIKFYVE (biochemical pActivity 8.39; cellular pActivity 7.89)
compound 18 [PMID: 34212719]: MAP3K14 (inhibitor; covalent; biochemical pActivity 6.7; cellular pActivity 6.7)
PD148405: MAP3K5 (biochemical pActivity 4.6)
PD243418: MAP3K5 (biochemical pActivity 4.88)
NQDI-1: MAP3K5 (biochemical pActivity 5.91)
KYA1797K: MAP3K5 (biochemical pActivity 6.19)
PD128619: MAP3K5 (biochemical pActivity 6.28)
PD227601: MAP3K5 (biochemical pActivity 6.3)
ASK1-IN-4: MAP3K5 (biochemical pActivity 6.7)
K811: MAP3K5 (biochemical pActivity 7.75; cellular pActivity 7.14)
K812: MAP3K5 (biochemical pActivity 8.14; cellular pActivity 6.56)
ASK1-IN-6: MAP3K5 (biochemical pActivity 8.15; cellular pActivity 7.6)
PD127975: MAP3K5 (cellular pActivity 8.25)
MSC2032964A: MAP3K5 (inhibitor; biochemical pActivity 7.03; cellular pActivity 7.89)
compound 26 [PMID: 31710475]: MAP3K5 (inhibitor; biochemical pActivity 7.52; cellular pActivity 6.83)
GS-444217: MAP3K5 (inhibitor; biochemical pActivity 8.54)
selonsertib: MAP3K6 (biochemical pActivity 5.2); MAP3K5 (inhibitor; biochemical pActivity 8.49; cellular pActivity 6.43; drug target)
RO1165037-001: MAP3K6 (inhibitor; biochemical pActivity 5.74); MAPK11 (inhibitor; biochemical pActivity 5.86); MAPK14 (biochemical pActivity 5.89)
SM1-71-R: MAP3K7 (biochemical pActivity 5.79)
(5E)-7-Oxozeaenol: MAP3K7 (biochemical pActivity 5.89); RELA (cellular pActivity 4.94)
PD135533: MAP3K7 (biochemical pActivity 6.65); SRC (covalent; biochemical pActivity 8.7); FGFR1 (biochemical pActivity 7.92)
PF-05381941: MAP3K7 (biochemical pActivity 6.81)
IRAK4-IN-21: MAP3K7 (biochemical pActivity 7.25); IRAK4 (biochemical pActivity 8.3)
TL13-68: MAP3K7 (biochemical pActivity 7.48)
CHEMBL2408616: MAP3K7 (biochemical pActivity 7.85); TAB1 (biochemical pActivity 7.85); AURKB (cellular pActivity 5.77)
TAK1-IN-2: MAP3K7 (biochemical pActivity 8.7); TAB1 (biochemical pActivity 8.7)
PD138264: MAP3K7 (covalent; biochemical pActivity 5.52); MAP2K1 (covalent; biochemical pActivity 5.17)
PD138570: MAP3K7 (covalent; biochemical pActivity 5.56); MAP2K1 (covalent)
PD138259: MAP3K7 (covalent; biochemical pActivity 6.47)
PD134629: MAP3K7 (covalent; biochemical pActivity 7.24); MAP2K1 (covalent; biochemical pActivity 6.12); MAPK1 (biochemical pActivity 5.25)
PD138577: MAP3K7 (covalent; biochemical pActivity 7.47)
PD138260: MAP3K7 (covalent; biochemical pActivity 8.36); MAP2K1 (covalent; biochemical pActivity 8.05); MAPK1 (biochemical pActivity 6.44)
(5Z)-7-Oxozeaenol: MAP3K7 (inhibitor; covalent; biochemical pActivity 6.92)
PD138575: MAP3K7 (inhibitor; covalent; biochemical pActivity 7.6); MAP2K1 (biochemical pActivity 5.6)
PFE-PKIS43: MAP3K8 (biochemical pActivity 4.47); STK17A (biochemical pActivity 6.64); STK17B (biochemical pActivity 8.06; cellular pActivity 6.68)
PD218769: MAP3K8 (biochemical pActivity 5.32)
PFE-PKIS 9: MAP3K8 (biochemical pActivity 6.0); STK17B (biochemical pActivity 7.52); STK17A (biochemical pActivity 6.6)
PD128511: MAP3K8 (biochemical pActivity 6.96; cellular pActivity 8.22)
Cot inhibitor-1: MAP3K8 (biochemical pActivity 7.55)
TILPISERTIB: MAP3K8 (inhibitor; drug target)
